# mucopolysaccharidosis IX

Organism: Xenopus laevis
Source: Alliance of Genome Resources disease annotations
Evidence codes: IEA electronic annotation

A mucopolysaccharidosis characterized by a deficiency in hyaluronidase.

Associated genes (1):
- hyal1.L (hyaluronidase 1 L homeolog): implicated via orthology, IEA based on HYAL1 (Hsa)

Identifier: DOID:0050809
Synonyms: DEFICIENCY OF HYALURONOGLUCOSAMINIDASE; hyaluronidase deficiency; MPS9; MPS IX; mucopolysaccharidosis type IX
Parent terms: is a mucopolysaccharidosis
